DGIdb Drug Targets 2026
Organism: Homo sapiens
Source: Harmonizome
Sets of proteins targeted by drugs by data aggregation

COMPOUND 16 [PMID: 31977207]: PKM
FLUORODEOXYGLUCOSE F18: GPI, CD34, GCG, TG, SLC2A4, PIK3CG
[11C]WAY100635: HTR1A
[125I]MOTILIN (HUMAN): MLNR
L-744,832: HRAS, TP53
[G(B24)S]R3/I5: RXFP3
PRMT5 INHIBITOR D3: PRMT5
FMET-LEU-PHE: FPR2, FPR1
COMPOUND 8 [PMID: 17562362}: GRIN1
COMPOUND 23A [PMID: 33417443]: TPH1
COMPOUND 1 [PMID: 21939274]: GPR119
SYK INHIBITOR: SYK
CYCLIRAMINE MALEATE: MEN1, KMT2A
LIPOSOMAL SN-38: TOP1MT, TOP1
PHOSPHATIDYL (3,5) INOSITOL BISPHOSPHATE: TPCN1, MCOLN2, TPCN2, MCOLN1, MCOLN3
T21/DP107: FPR2
IMC-3C5: FLT4
SELECTIVE ESTROGEN RECEPTOR DEGRADER AZD9496: ESR1
EPIPREGNANOLONE SULPHATE: TRPM3
SULODEXIDE: SERPIND1, SERPINC1
ATF-936: CASR
ISOQUINE: CYP3A4, KCNH2, CYP2D6
PIPERACETAZINE: DRD2, CYP1A2, CYP2D6
GÖ 7874: CHRM4, CHRM2, CHRM3, CHRM1
TX2-121-1: ERBB3
COMPOUND 6B [PMID: 22749870]: SLC11A2
BAY-1161909: TTK
BEPOTASTINE BESILATE: HRH1
APVO-414: FOLH1
COMPOUND 24DD [PMID: 20684603]: DPP9, DPP8, DPP4
